FEZF2 (FEZ family zinc finger 2)
Homo sapiens, ChEA3 tissue library, all tissues

Content: genes co-expressed with the factor in samples of this tissue

Co-expressed genes (300):
AC079150.2, GHRH, SIX3, RPS15AP38, DLK1, RP11-384C12.1, RPS3AP42, RP1-52D1.1, LHX2, RP11-61F5.1, LA16C-17H1.3, AC009487.6, RPS15AP11, PARD3, RPL13, CTD-2218G20.1, AC069154.4, RPL17P25, RP11-618K16.4, AC007365.4, RPL27AP8, SIX5, RPL17P37, PRDM16, RPL38P1,
RPS15AP12, RPS15AP40, RP11-793K1.1, CCDC74A, RPL7AP73, GADD45G, RP11-296O14.1, RP13-650G11.1, RP11-321C24.4, RPL7AP30, RP11-108K3.5, RP11-195C7.2, RPL3P4, RPS16P9, RP11-383G10.3, CNIH2, FOXG1, CTD-2086L14.1, TRIM69, HES5, FAM149A, KRT18P34, RPL6P25, CTA-276O3.4, TBC1D13,
CTB-63M22.1, GLUD1P2, CDKN1C, CTB-50L17.2, REEP2, AGPAT4, RPL36AP39, AC005086.2, SLC35E2A, GOLGA2P7, CH17-39B16.5, RPS15AP24, AC005534.6, RP5-890O15.3, RP11-156G14.6, AL022237.3, IGFBP2, RPS17P1, RP11-255I10.1, CTC-479C5.11, RPSAP69, ZIC1, OLIG2, SH3GL3, RP4-535B20.2,
CTD-2555K7.1, RP11-107F6.4, RPL7AP71, EFS, EDEM1, DYNC2I1, ZFAND3, HNRNPA1P40, RP11-302F12.1, RP4-800G7.2, RPS23P2, AC012671.2, SMO, NPIPA3, RP11-216N21.2, RPS24, GLUD1P6, RP11-1046B16.1, RACK1, RPL13AP2, IDSP1, AC104843.3, RP11-844G16.1, SOX3, ZNF618,
BEGAIN, RP11-507E23.1, RPSAP11, RPL17P1, DMRTA1, RPS27P14, SOX1, RP11-409C19.2, CTD-2550O8.7, H3P6, ZBTB46, CRB2, AC008753.3, RPL6P30, GLI3, RPS27P15, VPS37D, SNX8, RPS27AP2, SDK2, AC125238.2, INSM1, AC006461.2, TLE4, AC005786.3,
RPL13P, HES6, EMX2, ZNF536, CSRP2, MAB21L3, RP11-347J14.4, RPL36AP10, PLA2G4B, AC007279.2, ZIC4, RPL17P26, AC017080.1, RPS27P20, RPL13P2, RP11-157G21.2, RPL7P9, AC025263.3, CENPV, RPL17P51, AC092933.3, CHCHD6, LRRC37A14P, AC017079.4, RP11-478C6.4,
RPS19, RPS15A, SAT2, PPP2R3B, RP11-73B8.1, RPL13AP3, SP8, RPS2P2, RPS3AP44, DALRD3, RP11-275I14.2, RP11-563H6.1, SNRPFP1, SRGAP3, ARMCX7P, BOC, AC105402.2, RPS24P13, RP11-445N18.3, ELFN1, RP11-100G15.7, RP11-20O24.4, RP11-306I1.1, ZSCAN18, HSPA4,
RPL13AP, RPL7P27, PRR16, GTPBP3, RP11-67P15.1, RP11-367E12.4, NAT14, RP1-153P14.3, RPL37P6, RPS7P13, ZNF219, RP11-510M2.7, ABHD16B, CHD7, AC108463.2, RPL36AP43, CDH20, EMX1, GUSBP6, RPL21P120, LRRC73, RPL36AP48, RPS7P6, RP11-122G18.7, RP11-235D19.2,
RP11-494M8.1, RP11-466F5.9, RPL36AP40, RPL17, AC093106.6, GUSBP8, GDF11, KCNJ18, RP11-57C19.6, FAM106A, RP11-9D8.1, TMSB15A, DISP1, GGTLC5P, RPL3P10, DDAH2, MEOX1, RPS2P35, C6orf52, RP11-53I6.1, RP13-585F24.1, KRT18P52, RPSAP47, FAM171A2, CTXN1,
RPS10P3, RP11-328L11.1, EEF1GP4, IGF2BP2, DMRTA2, MSRB2, CTD-2161E19.1, KB-1247B1.1, RPL17P20, RP11-364M6.1, RP11-692M12.5, RPL36AP26, POU3F3, RPS15AP27, RPSAP55, RPL12P17, RP3-486D24.1, CCDC40, TLCD2, CFAP210, HMGB1P5, RPL21P40, RPL13P6, HMGB1P28, RP11-468H14.1,
RP11-165H4.2, RPL17P22, RP11-466F5.3, AC025750.7, RPL21P12, DPYSL4, ZNF629, LYLDT1, AC144530.1, RNF122, RSPO1, CTC-340A15.1, GJD2, PPDPF, RP11-77O7.1, PAX7, RPS7P4, RP11-83M16.1, RP11-941H19.1, RP11-94D20.1, SMOC1, RPSAP73, RPL34P26, RP5-882O7.4, RP11-1079K10.1,
RP11-227H15.7, ZIC5, RP11-397E7.1, WBP4, AF277315.13, RPS24P17, RP1-276J11.2, NOS1, RPS15AP17, RPS21P4, RPL37A, RP11-1072C15.1, AC004129.9, PTH2, RP11-341D18.5, RP11-778J16.2, SHISA7, RP11-216N21.1, RP11-112N23.1, CTD-2515H24.1, RP5-878I13.1, RP11-179H18.5, MED31, ACD, LINGO1
